Organism: Rattus norvegicus
Source: Alliance of Genome Resources disease annotations
Evidence codes: IEA electronic annotation

Associated genes (2):
- Ctla4 (cytotoxic T-lymphocyte-associated protein 4): implicated via orthology, IEA based on CTLA4 (Hsa)
- Tslp (thymic stromal lymphopoietin): implicated via orthology, IEA based on Tslp (Mmu)

Disease: autoimmune hemolytic anemia
A hemolytic anemia that is characterized by deficient red blood cells caused by auto-antibodies.
Identifier: DOID:718
Synonyms: acquired autoimmune hemolytic anemia; acquired idiopathic hemolytic anemia; AIHA; autoimmune haemolytic anaemia; autoimmune hemolytic anaemia; cold agglutinin Disease
Parent terms: is a autoimmune disease of blood; is a hemolytic anemia; is a primary immunodeficiency disease
